Organism: Homo sapiens
Source: Harmonizome dataset PFOCR Pathway Figure Associations 2024
Set type: pathway
Association: protein-pathway associations extracted from figures in published literature
Measurement: association by literature curation

Genes (7):
CTNNB1, GSK3B, IL6, NLRP3, STAT3, TCF4, UCP2

Set: PMC10853571__F3
Molecular signaling schematic of cytokine hypothesis in the pathogenesis of MDD (Pathway Figure Optical Character Recognition, )
Study: PMC10853571
Link: https://pfocr.wikipathways.org/figures/PMC10853571__F3.html
